TTBK1 (tau tubulin kinase 1)
Homo sapiens, KEA3, The Kinase Library library

Content: substrates predicted from peptide-array kinase motifs

Predicted substrates (817):
PLCB1, SPEN, TSC1, HAX1, PDCD11, LOC102724594, PLEKHA2, ITPRID2, ETS2, PPP1R3D, PKP3, LLGL2, TUBB, WNK1, GCN1, RPS9, TFAP2C, BLM, RPS6, KIF1B, ZNF668, SRGAP2, MYH11, PHRF1, NEB,
RIC1, LAT2, PBK, MAP3K2, MAPK11, FAM171A1, APC, CPS1, ZNF639, INPP5D, ALOX5, RGS2, ARHGEF1, ITPR2, DTNA, S1PR4, GAPDH, PLXNA3, HSPB7, STK11IP, RNF19A, PTPN6, MLIP, KRR1, RRP1B,
PRDX6, BCL2L11, GNAQ, ZNF420, ULK3, ROBO4, SSX2IP, H2BC18, HBP1, WDR81, AKAP12, CDK16, H2BC26, ABL1, ECT2, SMTN, RFC3, ATP9A, CASS4, RUNX1, TWF1, RITA1, ANK3, CDK18, RIPOR2,
MAT2B, FERMT3, ATG2A, ANKRD13D, NEK4, PTPRM, NT5C, RAB42, H2BC7, CAST, LYN, U2AF1L4, DBF4, TBC1D22A, RUNX2, MYO18A, KCNAB2, NEDD1, CASP3, PRDX5, ATP2A1, PCNX1, NUMB, MBD1, AKAP13,
YWHAB, GIT1, CA2, CASQ2, CASTOR1, PREX1, APBB1, LRBA, KPNA2, BLVRA, MACO1, RPL15, SNRPD1, TUBA1B, WAPL, H2BC12, GOLGA8Q, HASPIN, NF1, MYOF, MAPK7, TFAP2D, CABIN1, RSF1, ZNF638,
ZFP90, PALD1, CCDC28A, SNX5, YTHDF2, OPA1, AMPD2, TICRR, ELAVL1, PAPOLA, TOPBP1, SLA2, LBR, DAPP1, BRPF3, PSIP1, ATG4B, BLTP1, EZH2, PRKD3, CLPTM1, KIF13B, TUBB1, ADRA1A, IGF2BP1,
RAN, EIF3CL, U2AF1, PAK3, CEP250, MAD2L1, LILRB2, PLEKHG3, UBE2M, SH2D5, PSMD1, STK17B, PGM1, CTNNA1, ANXA2, MYH9, TJP1, GLYR1, MUC21, YWHAZ, PLCG2, TBC1D15, SUGT1, VCP, RNF222,
POR, BRCA1, ARHGEF28, FRMD5, SLC45A2, TCF20, GID8, URI1, EZHIP, LBH, EIF3M, BAIAP2, ZNF57, STK36, KIZ, CCDC88B, MYH10, PTGES3, CHUK, DGCR8, PRKD2, SHISA3, STK39, ATP8B2, ARL6IP6,
CLMN, FGD5, ATP5F1A, RELL1, YWHAQ, AHCTF1, RPS11, IGF2R, KSR1, TANC1, FAM53B, RWDD2B, PHYKPL, STK4, TUBA8, ARHGEF6, PARD3, MCTP2, PDE1C, KIF4A, NLRP3, PRKD1, MAP4, SON, CAD,
P2RX3, PKP4, MLF1, DGKK, STAT1, BRIP1, STK16, CAMSAP2, CCDC124, ARF3, WDR62, USH1C, AFAP1L2, MOB4, ADRA1D, USP24, SLCO4C1, GLI1, TWSG1, NFIX, CDC42EP1, SFXN5, MAP3K11, GMFB, PANK4,
PTPN22, YWHAE, FARP2, CDK17, NCAPD3, ENO1, PTPRB, BTRC, KRT18, ROCK1, LMO7, MYC, LIME1, SMARCD3, JPH2, REPS2, UGDH, MIP, MECP2, KRT6C, H2BC4, SLC12A8, WWC3, JAK1, SEC11C,
RALGAPA2, VANGL1, SLC2A13, CLTA, AFDN, PIGR, U2SURP, ABHD11, SACK1B, EIF3C, MAGED2, PRKDC, INF2, PRRC2C, SPIRE2, SPAG5, ARHGAP35, H2BC12L, SELENON, MAP1B, MCM3, SCAF11, INTS1, DNAJC8, DLG5,
ZNF281, WDR37, SYN3, CABLES1, ELAC2, CRACDL, EFHD2, NBEA, TERF2IP, WDR82, MYCT1, NR3C1, PA2G4, GTF2I, NR1I2, SVIL, MC4R, BECN1, DAPK1, CDCA8, ZMYND8, CNOT12, CDC27, MDFIC, SMG7,
IGF1R, EEF1G, F11R, ANK2, THRAP3, ARFGEF3, CARS1, TDRD3, KIF21B, CALD1, DCAF1, PAK2, CENPF, HYCC1, CUL7, GRIPAP1, ZFP64, NR1H2, PIN1, TMEM63B, CPAP, ARHGEF11, DICER1, H2BC13, MOB1A,
ZNF24, TTBK2, PPP1CA, MLPH, CRTC3, ZFP36L1, SPC25, SQSTM1, VHL, GPR161, UIMC1, PRRC2A, YWHAG, RIOK2, FOXO3, CEP131, HNRNPF, TRPS1, TFAP2E, FFAR4, LTV1, ID3, VRK1, ZFHX2, SAMHD1,
BET1L, NECTIN2, PPHLN1, ANKRD50, PPP1R10, ATP2A3, CAPN13, RPL24, POLR3D, RAPGEF5, LSR, LILRB1, CDKN1A, ABL2, ARHGAP9, HMGB1, NGEF, C2CD5, AP1G1, NCAPH, DLGAP5, STK10, NCF1, CLASP2, ANXA1,
RHBDF1, RAB1B, SOS1, GMIP, IKBKE, TFB1M, PRPS1, LAD1, CENPE, CAVIN2, RAD9A, PLG, MCRS1, TXNDC17, TSC2, FBXW2, INSIG2, CHRM3, MAPK1IP1L, PDLIM5, GPRC5C, PARD3B, ZFP36L2, SLC6A3, ACAP2,
YTHDC1, PLEC, ECH1, PLEKHA7, PCNT, ARHGEF10, CACNA1C, RIN1, H2BC15, IRF5, TIAM1, SRRM2, H2BC8, GRAMD2B, RBM28, TP53BP1, FGD1, REEP3, PRP4K, MDH2, SEMA4F, GRK4, MAPK8IP2, CSTF2T, EPRS1,
ARFGAP2, PHKG2, CDC42BPB, TRAF7, ZZEF1, HACL2, SH3GLB2, FAM53C, PRMT1, SRCAP, DNAJB12, TRPM8, BAK1, YWHAH, SLC12A7, RAPGEF2, EIF4H, CEP135, AKAP11, ABCE1, GOLGA8R, KCNN2, RIPK1, SLK, H2BC6,
FMN2, MALT1, RAB1A, KIF13A, MFN2, AHNAK, PLPPR4, SPTB, RBM7, ZNF106, PLIN5, CDC37, YEATS2, PHLDB2, MELK, NADK, TDRD7, SEC16A, ATP2A2, SNCG, MLC1, ZAP70, KIF2B, PIK3AP1, TNIK,
FRMD4B, IBTK, RPS3, RTKN, PALM2AKAP2, SSH2, UTP14A, MAP2, AATF, EBNA1BP2, INPP4A, SH2D4B, UNG, NUMBL, CBX4, KRT6A, CDK2, UFD1, MYOM2, SLC4A10, PFN1, ARHGAP18, IKBKB, AMER1, PLCL1,
EPN1, ZFHX4, SENP1, SYN2, H2BC14, ANKHD1, NES, SIKE1, H2BC21, KANSL1, BACE1, SMAD3, DNAH3, LIMD1, NHSL3, ARF1, USP54, RICTOR, ZC3H13, CAVIN1, PSMA1, SHROOM2, LRRK1, ATM, UBAP2L,
TUBA3C, SASH1, PDE7A, STX8, KANK2, CEP97, CYSLTR1, EPB41L1, WNK2, ARL3, MICAL3, VAMP7, STAB2, PLIN3, RND3, DAPK2, CTDSPL2, ZNHIT6, WDR1, SEPHS1, SFMBT1, CTTN, CIT, TFAP2B, TERF1,
RUBCN, SCRIB, XPR1, PIPOX, UBE4B, TMOD3, ZNF622, TUBA4A, DDIT3, CDKN2A, BCL9L, BAX, PPIP5K2, ARHGAP45, SDAD1, CDC42SE2, COPS5, RHBDF2, MYD88, MRPS33, AP3S1, RAD54L, CHEK1, TFAP2A, CLCN2,
H2BC9, BAG2, HUWE1, MAST3, STX3, INCENP, RACK1, ATP1B3, USP43, AADAC, RAI14, RUNDC1, MALL, GP1BA, TTN, CA13, PHB2, C1QBP, TBC1D13, UTRN, FNIP1, PAK1, CA8, TRIP6, XRCC5,
PRKRA, DHRS1, PPP2R3A, SORBS1, SULT1C2, HCFC2, WDR20, GSK3A, PLEKHA5, CDC42EP4, ATG16L1, CDK5RAP2, SSRP1, RASIP1, DES, PPP1R3G, RASSF1, RPL28, LAMTOR1, TP53BP2, DEPDC1B, VIPR1, SYN1, RAB44, XRCC6,
PIP5K1B, S100A14, VEPH1, IFNGR1, HMGB2, CENPT, TUBA1A, PHACTR4, KTN1, LRRFIP2, MARCKS, KMT2A, TCF4, CACNA2D4, SBDS, CCT7, MYBBP1A, ZNF624, STRBP, TUBA3D, OSBPL11, CYTIP, EPHA2, CRYBG1, RASAL3,
STAMBP, EDC4, SYK, DUOX1, DFFA, RPS6KA1, EIF2S1, RANBP2, RPS18, PRR33, PRICKLE1, SCARF1, CNR1, ZNF395, CAMSAP3, RPRD1B, MYH14, KCNAB1, PFAS, RYR2, EXO1, LUZP1, DGKG, REEP4, SUPT6H,
AKT2, NDEL1, ZFHX3, ATP1A1, RPS6KA2, ZFP36, H2BC5, ATP5PO, NFKB2, PARP4, SMTNL2, NPM1, PLEK, KDM4A, NEDD4L, PCM1, CKB, MARF1, WASHC1, TRPV1, SPEG, CCNYL1, GRK7, RAB11FIP1, MAGI1,
H2BC10, SPATA13, CENPC, TRIM24, LRRFIP1, HEPH, HYAL2, PTPN12, KRT8, NHSL2, USP14, CAND1, GPATCH2, FASN, RBCK1, LIMA1, SEPTIN8, VIM, RIF1, MAP1LC3A, STARD8, SACK1H, DLGAP1, ITGB4, AHNAK2,
GPR37L1, DPF2, RAP1GAP, RUNX3, HOOK1, OGA, HSPE1-MOB4, KIF16B, RABL6, NHSL1, FLNA, PAG1, ARAP3, TVP23B, ACACB, HSP90AB1, VPS51, WDR59, ZNF391, FTSJ3, CCNY, MYLK, PTK6, CTCF, PLK4,
STARD13, PSMD11, ATP2B2, GRB14, EPB41, BPTF, SFN, TPX2, FEZ2, CCNT1, GAS2L3, TBCB, MS4A1, TUBA3E, UBA6, SBF1, ZC3H11A, KCNC4, PEAK1, DENND4A, MTDH, OTUB1, YTHDF3, TDO2, DSG2,
MAP3K20, ZNF564, ZNF22, MUC6, ZDBF2, MYO1G, AKAP1, PRKACB, NADK2, IGF2BP3, EIF4B, ALDH3A2, DNPH1, SLC6A4, PRPS2, FAM50B, ADCY5
